# protocerebral bridge glomerulus

Organism: Drosophila melanogaster
Source: FlyBase phenotype annotations (phenotypic class, or the anatomical structure affected)

One of the 18 slices that make up the adult protocerebral bridge, 9 on each side of the midline, numbered 1-9 from medial to lateral.

Genes whose perturbation gives this phenotype (1):
- nob (no bridge): nob<KS49> PMID:1460532

Identifier: FBbt:00003669
Synonyms: protocerebral bridge slice
Parent terms: is a synaptic neuropil segment; part of protocerebral bridge
